Corneal fibrosis
Homo sapiens, Enrichr library DisGeNET

Set type: genes associated with a disease
Resource: https://www.disgenet.org

Genes (9):
- BMP7 (bone morphogenetic protein 7)
- CDKN1A (cyclin dependent kinase inhibitor 1A)
- CDKN1B (cyclin dependent kinase inhibitor 1B)
- CIB1 (calcium and integrin binding 1)
- MIR145 (microRNA 145)
- MMP14 (matrix metallopeptidase 14)
- SKP2 (S-phase kinase associated protein 2)
- SLC12A9 (solute carrier family 12 member 9)
- TGFB1 (transforming growth factor beta 1)
